Organism: Gallus gallus
Source: miEAA, miRBase Chromosomes precursor

microRNAs (1):
gga-mir-12291

microRNA set: AADN04015410.1
